# cellular response to sucrose stimulus (GO:0071329)

Organism: Homo sapiens
Source: miEAA, GO Annotations indirect mature

microRNAs (1):
- hsa-miR-124-3p
